DisGeNET
Organism: Homo sapiens
Source: Enrichr
Each entry lists genes associated with a disease.

## Postoperative confusion
Genes: APP, EEF1A2, PER3, CFH, ITGB3, APOE

## Postpartum Amenorrhea
Genes: CYP17A1, CPB2, POR, FSHB, PRL, CYP19A1

## Postpartum Thyroiditis
Genes: TPO, THRB, CTLA4, LINC01193, CFB, HLA-DOA

## Posttransfusion viral hepatitis
Genes: IFNA2, VIPR1, REXO1L1P, GPT, EXT1

## Postural Orthostatic Tachycardia Syndrome
Genes: NOS3, SLC44A1, DBH, AGTR1, ADRB2, CD59, SLC6A2

## Potassium aggravated myotonia
Genes: PIK3CB, PIK3CA, SLC34A2, PIK3CD, SCN4A, FGF23, CLCN1, PIK3CG

## Poxviridae Infections
Genes: CD40, IL6, DUSP1, PKLR, EIF2AK2, TLR9, VEGFA

## Preaxial Hallucal Polydactyly
Genes: RAB23, CPLANE1, KIF7, LMBR1, MEGF8, GLI3

## Preaxial foot polydactyly
Genes: RAB23, CPLANE1, KIF7, LMBR1, MEGF8, GLI3

## Precocious atherosclerosis
Genes: ABCG8, LMNA, PCSK9, LDLRAP1, ABCG5, LDLR, APOB

## Precursor B-lymphoblastic lymphoma/leukemia
Genes: IRF4, IL24, MYC, PARP1, IGH, IRF8, BCL2, TP53

## Preexcitation Syndrome
Genes: TBX2, BMP2, LAMP2, PRKAG2, APRT

## Premature development of the breasts
Genes: CREBBP, EP300, KMT2D, MKRN3, KDM6A

## Premature hardening of arteries
Genes: ABCG8, LMNA, WRN, PCSK9, LDLRAP1, ABCG5, LDLR, APOB

## Premature osteoarthritis
Genes: ACAN, COL1A2, COL2A1, COL1A1, CASR, COL11A2, FBN1, MATN3

## Premature plaque build-up in arteries
Genes: ABCG8, LMNA, PCSK9, LDLRAP1, ABCG5, LDLR, APOB

## Premature tooth eruption
Genes: EVC, LMNA, INSR, NFIX, APC2, NSD1, SETD2, EVC2

## Premenstrual Dysphoric Disorder
Genes: TPH1, BDNF, MAOA, HTR1A, ESR1, ESR2, SLC6A4

## Preterm Premature Rupture of Fetal Membranes
Genes: SFTPC, BTF3P11, FAS, MMP3, TMOD4, TNF, TNFRSF11B, CFB

## Prieto X-linked mental retardation syndrome
Genes: DLX5, DLX6, KIF15, IRF6, SOX9, KCNJ2, PAX2

## Primary Cutaneous B-Cell Non-Hodgkin Lymphoma
Genes: BCL2, APOE, PEBP1, KRT20, MS4A1

## Primary Hyperoxaluria
Genes: GRHPR, HOGA1, HPR, PRODH2, AGT, AGXT

## Primary Hypothyroidism
Genes: TRHR, STAT1, CTNS, SLC30A10, TSHB

## Primary Insomnia
Genes: PSMD9, GABRB3, MEIS1, LMX1B, ADORA2A, HCRT, SLC6A4

## Primary cutaneous marginal zone B-cell lymphoma
Genes: IL3RA, BCL10, PAX5, RHOH, PIM1, MALT1

## Primary malignant neoplasm of appendix
Genes: GNAS, KDR, BRCA1, KRAS, VEGFA, MDM2

## Primary osteoporosis
Genes: HDAC5, CALCR, VDR, LRP5, MIR2861, DKK2

## Primary testicular failure
Genes: GPRC6A, BRD2, MSH4, MCM8, BGLAP, CFTR

## Primary ulcer of intestine
Genes: FGF7, CSF3, CYP2B6, FGF10, NOS2, GH1

## Processing speed
Genes: CADM2, SPATS2L, DRD2, PAX3, SH2B3

## Proctitis
Genes: YBX1, ATM, TLR6, HLA-DRB1, RBM45

## Prodrome
Genes: CD40, ASCC1, CFH, APOE, COMT, NFKB1, ARHGEF7

## Profound sensorineural hearing impairment
Genes: RDX, MYO15A, CIB2, FGF3, TRIOBP

## Profound sensorineural hearing loss
Genes: KMT2D, MYO15A, PRPS1, AKR1A1, GFER, LRTOMT

## Progression of non-small cell lung cancer
Genes: SNHG1, CD274, MIR585, MIR384, CCR7

## Progression of prostate cancer
Genes: AR, SKA1, PDIK1L, BCL2, FOXM1, LGALS8, EZH2, AURKB

## Progressive External Ophthalmoplegia with Mitochondrial DNA Deletions, Autosomal Dominant, 1
Genes: SLC25A4, RRM2B, TWNK, POLG2, POLG

## Progressive Muscular Atrophy
Genes: AR, C9orf72, VCP, CAPN3, TRPV4, SMN1, SMN2, SCYL1

## Progressive brain disease
Genes: SUCLA2, CHEK2, TREX1, HTRA1, TP53, BSCL2, MDM2

## Progressive cone degeneration
Genes: PDE6H, CNGB3, RDH5, CNGA3, PDE6C, GNAT2, GUCA1A

